acute t cell leukemia
Homo sapiens, Harmonizome dataset DISEASES Text-mining Gene-Disease Association Evidence Scores

Set type: disease
Association: gene-disease associations from automated text-mining of biomedical literature
Measurement: association by text-mining

Genes (60):
- LMO4 (LIM domain only 4)
- LMO1 (LIM domain only 1)
- LMO2 (LIM domain only 2)
- CD7 (CD7 molecule)
- MYL9 (myosin light chain 9)
- MYL12B (myosin light chain 12B)
- CD151 (CD151 molecule (Raph blood group))
- ZFP36 (ZFP36 zinc finger CCCH-type)
- CELA2A (chymotrypsin like elastase 2A)
- MYL12A (myosin light chain 12A)
- ACP2 (acid phosphatase 2, lysosomal)
- FSHB (follicle stimulating hormone subunit beta)
- CKAP2 (cytoskeleton associated protein 2)
- GTF2B (general transcription factor IIB)
- CSPG4 (chondroitin sulfate proteoglycan 4)
- DFFB (DNA fragmentation factor subunit beta)
- CCND3 (cyclin D3)
- TNFRSF8 (TNF receptor superfamily member 8)
- PARP1 (poly(ADP-ribose) polymerase 1)
- TRAC (T cell receptor alpha constant)
- HSD17B1 (hydroxysteroid 17-beta dehydrogenase 1)
- FGR (FGR proto-oncogene, Src family tyrosine kinase)
- CD5 (CD5 molecule)
- IL2 (interleukin 2)
- CASP3 (caspase 3)
- SLC35B2 (solute carrier family 35 member B2)
- JUN (Jun proto-oncogene, AP-1 transcription factor subunit)
- LMNB1 (lamin B1)
- NUBPL (NUBP iron-sulfur cluster assembly factor, mitochondrial)
- PLCG1 (phospholipase C gamma 1)
- TRAF3 (TNF receptor associated factor 3)
- TAL1 (TAL bHLH transcription factor 1, erythroid differentiation factor)
- LIG4 (DNA ligase 4)
- LEF1 (lymphoid enhancer binding factor 1)
- AXIN1 (axin 1)
- ANXA5 (annexin A5)
- FIP1L1 (factor interacting with PAPOLA and CPSF1)
- MNX1 (motor neuron and pancreas homeobox 1)
- CASP7 (caspase 7)
- HLA-DRB1 (major histocompatibility complex, class II, DR beta 1)
- CD99 (CD99 molecule (Xg blood group))
- RRM1 (ribonucleotide reductase catalytic subunit M1)
- FASLG (Fas ligand)
- LDB3 (LIM domain binding 3)
- TPH1 (tryptophan hydroxylase 1)
- TFAP2C (transcription factor AP-2 gamma)
- IGHV3-30 (immunoglobulin heavy variable 3-30)
- NKX3-1 (NK3 homeobox 1)
- ALK (ALK receptor tyrosine kinase)
- IL2RA (interleukin 2 receptor subunit alpha)
- LDHA (lactate dehydrogenase A)
- FYN (FYN proto-oncogene, Src family tyrosine kinase)
- KMT2A (lysine methyltransferase 2A)
- HPRT1 (hypoxanthine phosphoribosyltransferase 1)
- CD4 (CD4 molecule)
- PRKDC (protein kinase, DNA-activated, catalytic subunit)
- PDGFRA (platelet derived growth factor receptor alpha)
- JAK2 (Janus kinase 2)
- CD34 (CD34 molecule)
- TLX1 (T cell leukemia homeobox 1)
